Organism: Drosophila melanogaster
Source: FlyBase phenotype annotations (phenotypic class, or the anatomical structure affected)

Genes whose perturbation gives this phenotype (1):
- fru (fruitless): fru<M> (ectopic, female) PMID:24440391; fru<F> PMID:24440391

Phenotype: adult fruitless vPR1 neuron
Adult fruitless neuron with its cell body located at the anterior of the prothoracic neuromere, close to the midline (Yu et al., 2010). It enters the anterior prothoracic neuromere and projects posteriorly forming arborizations in an 'A' shape extending into the mesothoracic neuromere bilaterally (Yu et al., 2010; Lillvis et al., 2024). A branch projects to the brain to form axonal arbors in the lateral protocerebral complex (Yu et al., 2010). There are approximately 16 of these cells per organism and they are cholinergic (Lillvis et al., 2024).
Identifier: FBbt:00110858
Synonyms: adult fruitless vPr-a neuron; fru-vPR1
Parent terms: is a prothoracic neuron; is a fruitless expressing neuron; is a adult ascending neuron; is a adult cholinergic neuron; is a adult VNC neuron
